Organism: Homo sapiens
Source: Harmonizome dataset COMPARTMENTS Curated Protein Localization Evidence Scores
Set type: cellular component
Association: protein-cellular component associations by integrating evidence from manual literature curation
Measurement: association by literature curation

Genes (107):
FHOD3 ATP2A1 DST NEBL FBP2 RYR1 FRG1 PALLD DES SYNE1 MYOT CACNA1S NEB ALDOA TRIM63 DNAJB6 SYNE2 PARVB ACTN2 SORBS2 OBSCN LDB3 FLNB SRI MYOZ2
HRC CFL2 IGFN1 CSRP3 NEXN TTN MYL3 PAK1 TCAP FKBP1A FKBP1B BMP10 SYNPO2 SLC4A1 OBSL1 KY ATP2B4 MYPN ACTC1 GCOM1 CAPN3 ANK2 RYR2 PDE4B AHNAK2
KCNE1 CTNNB1 CACNA1C CACNA1D SCN1A SCN8A PGM5 BIN1 JUP SLC8A1 ANKRD1 CASQ2 PSEN2 PSEN1 SCN3B CASQ1 FHL2 FHL3 GLRX3 HDAC4 SYNC KRT8 PPP2R5A KCNN2 SPHKAP
XIRP2 SPTAN1 CAVIN4 KCNA5 ACTN1 MYH7 MYH6 ACTN4 PPP3CA AKAP4 FBXO32 ANKRD2 S100A1 ITGB1BP2 MYOZ3 MYL9 ADRA1A CAPZB KAT2B ANK3 JPH1 JPH2 KRT19 HSPB1 CRYAB
BAG3 MYL12B MYL12A ANKRD23 HOMER1 SYNPO2L ANK1

Gene set: i band
A region of a sarcomere that appears as a light band on each side of the Z disc, comprising a region of the sarcomere where thin (actin) filaments are not overlapped by thick (myosin) filaments; contains actin, troponin, and tropomyosin; each sarcomere includes half of an I band at each end. (Gene Ontology, GO_0031674)
